# Merkel cell carcinoma

Organism: Homo sapiens
Source: Enrichr library Rare Diseases AutoRIF ARCHS4 Predictions
Set type: genes associated with a disease
Resource: https://amp.pharm.mssm.edu/geneshot/

Genes (200):
ERF, HUWE1, PLXNB2, DHX37, ATP13A1, HNRNPUL1, PNPLA6, NUMA1, MARK2, ANAPC2, CLASRP, CENPB, MTA2, PHRF1, SCAF1, CMTR1, SLC4A2, HTT, LMNB1, CHMP4B, MINK1, MGAT4B, CPSF7, DENND4B, NACC1,
DHX38, TRIM28, NDOR1, UBTF, MLLT6, RELB, SYMPK, PRPF19, BLTP2, AP3D1, PTBP1, PCNX3, UPF1, TLN1, GRK2, ISY1-RAB43, PRR12, SRRT, KDM5C, PRKCSH, POM121, CAPN15, SNRNP70, OGFR, MYO9B,
TICAM1, SENP3, KDM2A, HNRNPL, EIF4G1, TRIM25, SUPT5H, MGAT1, DLST, GRINA, PTPN23, NOP9, DOT1L, PBX2, SF1, CNOT3, CSK, ADAR, SEC16A, MAN2B1, CCAR2, KHNYN, LASP1, INF2, FAM120A,
ZNF710, CSNK1G2, GANAB, SEPTIN9, PLCB3, ARHGEF18, FBRS, WDR1, INPPL1, REXO1, ACIN1, ILF3, CARM1, SART1, PRRC2A, PPP1R12C, STAT6, TNIP1, CHERP, NUCB1, EML3, U2AF2, MAPKAPK2, DNM2, CCDC71,
CLPTM1, KMT2B, ZNF592, LMNB2, PPP1R9B, ZC3H12A, TRAPPC10, TTYH3, ARHGEF11, SREBF2, SDF4, ATXN2L, SMG5, PTPN1, NELFB, EHD1, TPCN1, USP19, KHSRP, ZMIZ2, INTS1, NFKB2, GCN1, NCOR2, GATAD2A,
GAA, TMEM127, SRCAP, ATXN7L3, EEF2, SUPT6H, RPTOR, PLEKHM2, HCFC1, STRN4, RAVER1, WDR81, SF3A2, KLF13, SZRD1, CIC, PRPF8, HNRNPUL2, EHBP1L1, FURIN, GNAI2, ZDHHC5, AP1B1, ELF4, GNB1,
ZC3H7B, DCAF15, APH1A, SRC, PPP6R1, FBXL19, BAG6, AKT1, TAOK2, RAB5C, XAB2, SBNO2, RAB35, RAPGEF1, TRAF7, ZNF865, TBC1D2B, MOGS, CLUH, CAPNS1, PIM3, KLF16, BTBD2, ARHGEF2, CLCN7,
CHPF2, GAK, FLII, TMEM63B, SH3BP1, INCENP, ANKRD52, GRN, SEC61A1, MYH9, SRRM2, ABCC1, TRRAP, GRAMD1A, RPS6KA4, BCL3, SBF1, TATDN2, POLR2A, GNB2, CTSZ, USF2, LAMP1, TMEM259, HIRA
